microRNA set: channel regulator activity
Species: Homo sapiens
Database: miEAA, miRPathDB GO Molecular function mature

microRNAs (4):
- hsa-miR-1185-1-3p
- hsa-miR-21-5p
- hsa-miR-451a
- hsa-miR-4710
